Transcription factor: FOXC1 (forkhead box C1)
Species: Homo sapiens
Database: TransmiR v3, ChIP-seq

Level 1: binding at a predicted promoter (229):
hsa-mir-4660 hsa-mir-30e hsa-mir-3143 hsa-mir-6789 hsa-mir-8055 hsa-let-7b hsa-mir-6800 hsa-mir-3619 hsa-mir-3124 hsa-mir-6728 hsa-mir-4796 hsa-mir-5696 hsa-mir-619 hsa-mir-671 hsa-mir-626 hsa-mir-1289-1 hsa-mir-25 hsa-mir-4329 hsa-mir-1827 hsa-mir-101-1 hsa-mir-3934 hsa-mir-9718 hsa-mir-5087 hsa-mir-548o hsa-mir-12120
hsa-mir-204 hsa-mir-3180-4 hsa-mir-548h-2 hsa-mir-4745 hsa-mir-629 hsa-mir-618 hsa-mir-4539 hsa-mir-29b-2 hsa-mir-617 hsa-mir-944 hsa-mir-6883 hsa-mir-3960 hsa-mir-638 hsa-mir-6501 hsa-mir-4752 hsa-mir-4513 hsa-mir-4763 hsa-mir-9903 hsa-mir-6129 hsa-mir-6825 hsa-mir-4728 hsa-mir-759 hsa-mir-7109 hsa-mir-3926-2 hsa-mir-6889
hsa-mir-5704 hsa-mir-140 hsa-mir-6737 hsa-mir-7107 hsa-mir-6077 hsa-mir-4469 hsa-mir-3921 hsa-mir-29c hsa-mir-3919 hsa-mir-1257 hsa-mir-1302-8 hsa-mir-1200 hsa-mir-1262 hsa-let-7a-3 hsa-mir-6722 hsa-mir-6762 hsa-mir-943 hsa-mir-8063 hsa-mir-8075 hsa-mir-4441 hsa-mir-7-3 hsa-mir-6753 hsa-mir-1296 hsa-mir-5584 hsa-mir-582
hsa-mir-3605 hsa-mir-6510 hsa-mir-3692 hsa-mir-6131 hsa-mir-3188 hsa-mir-23a hsa-mir-548s hsa-mir-4648 hsa-mir-4452 hsa-mir-7161 hsa-mir-106b hsa-mir-4681 hsa-mir-6793 hsa-mir-99a hsa-mir-1538 hsa-mir-3128 hsa-mir-1302-10 hsa-mir-6832 hsa-mir-938 hsa-mir-5010 hsa-mir-3137 hsa-mir-3189 hsa-mir-1229 hsa-mir-3688-2 hsa-mir-3680-2
hsa-mir-2276 hsa-mir-3132 hsa-mir-4323 hsa-mir-6724-3 hsa-mir-4520-2 hsa-mir-4473 hsa-mir-4470 hsa-mir-6775 hsa-mir-3161 hsa-mir-4751 hsa-mir-550a-3 hsa-mir-492 hsa-mir-4437 hsa-mir-6859-2 hsa-mir-4678 hsa-mir-3913-2 hsa-mir-3675 hsa-mir-3138 hsa-mir-4537 hsa-mir-203b hsa-mir-30c-1 hsa-mir-1255b-2 hsa-mir-4688 hsa-mir-589 hsa-mir-6810
hsa-mir-3135a hsa-mir-613 hsa-mir-7151 hsa-mir-4635 hsa-mir-606 hsa-mir-125b-2 hsa-mir-9898 hsa-mir-1322 hsa-mir-4757 hsa-mir-10396b hsa-mir-5698 hsa-mir-603 hsa-mir-1972-1 hsa-mir-12135 hsa-mir-6791 hsa-mir-5690 hsa-mir-6811 hsa-mir-342 hsa-mir-664b hsa-mir-3648-2 hsa-mir-4659a hsa-mir-4276 hsa-mir-548ax hsa-mir-1227 hsa-mir-10401
hsa-mir-548aq hsa-mir-548p hsa-mir-604 hsa-mir-6856 hsa-mir-5093 hsa-mir-563 hsa-mir-3622a hsa-mir-12136 hsa-mir-5684 hsa-mir-4486 hsa-mir-5787 hsa-mir-3650 hsa-mir-2861 hsa-mir-6787 hsa-mir-548bb hsa-mir-3660 hsa-mir-3926-1 hsa-mir-548at hsa-mir-4672 hsa-mir-3913-1 hsa-mir-4748 hsa-mir-568 hsa-mir-597 hsa-mir-26b hsa-mir-3648-1
hsa-mir-12119 hsa-mir-126 hsa-mir-4496 hsa-mir-4464 hsa-mir-153-1 hsa-mir-564 hsa-mir-93 hsa-mir-4659b hsa-mir-27a hsa-mir-8053 hsa-mir-7112 hsa-mir-320c-1 hsa-mir-4737 hsa-mir-12122 hsa-mir-1302-3 hsa-mir-11401 hsa-mir-6724-1 hsa-mir-4538 hsa-mir-24-2 hsa-mir-584 hsa-mir-3139 hsa-mir-4440 hsa-mir-4633 hsa-mir-2467 hsa-mir-4420
hsa-mir-4793 hsa-mir-7845 hsa-mir-3917 hsa-mir-4522 hsa-mir-4507 hsa-mir-8057 hsa-mir-3652 hsa-let-7c hsa-mir-4703 hsa-mir-627 hsa-mir-1972-2 hsa-mir-5693 hsa-mir-7976 hsa-mir-4505 hsa-mir-5188 hsa-mir-486-1 hsa-mir-4722 hsa-mir-10396a hsa-mir-4477a hsa-mir-4439 hsa-mir-3945 hsa-mir-12125 hsa-mir-3191 hsa-mir-466 hsa-mir-1909
hsa-mir-3671 hsa-mir-4530 hsa-mir-4474 hsa-mir-10397

Level 2: binding at a promoter supported by high-throughput data (164):
hsa-mir-10a, hsa-mir-1236, hsa-mir-1253, hsa-mir-1278, hsa-mir-1281, hsa-mir-1284, hsa-mir-1292, hsa-mir-1302-4, hsa-mir-146a, hsa-mir-147b, hsa-mir-150, hsa-mir-1539, hsa-mir-15a, hsa-mir-16-1, hsa-mir-17, hsa-mir-18a, hsa-mir-1914, hsa-mir-19a, hsa-mir-19b-1, hsa-mir-203a, hsa-mir-20a, hsa-mir-223, hsa-mir-2277, hsa-mir-2355, hsa-mir-26a-2,
hsa-mir-2909, hsa-mir-30b, hsa-mir-30d, hsa-mir-3115, hsa-mir-3121, hsa-mir-3134, hsa-mir-3140, hsa-mir-3142, hsa-mir-3146, hsa-mir-3150a, hsa-mir-3160-1, hsa-mir-3179-1, hsa-mir-3179-4, hsa-mir-3193, hsa-mir-320a, hsa-mir-324, hsa-mir-340, hsa-mir-3610, hsa-mir-3613, hsa-mir-3614, hsa-mir-3651, hsa-mir-3655, hsa-mir-3662, hsa-mir-3666, hsa-mir-3680-1,
hsa-mir-4263, hsa-mir-4434, hsa-mir-4438, hsa-mir-4448, hsa-mir-4451, hsa-mir-4453, hsa-mir-4485, hsa-mir-4498, hsa-mir-4503, hsa-mir-4506, hsa-mir-4512, hsa-mir-4525, hsa-mir-4639, hsa-mir-4642, hsa-mir-4644, hsa-mir-4668, hsa-mir-4680, hsa-mir-4707, hsa-mir-4720, hsa-mir-4721, hsa-mir-4727, hsa-mir-4730, hsa-mir-4742, hsa-mir-4750, hsa-mir-4765,
hsa-mir-4771-2, hsa-mir-4774, hsa-mir-4779, hsa-mir-4781, hsa-mir-4782, hsa-mir-4786, hsa-mir-4800, hsa-mir-4802, hsa-mir-4804, hsa-mir-484, hsa-mir-491, hsa-mir-499a, hsa-mir-5000, hsa-mir-5001, hsa-mir-5009, hsa-mir-5089, hsa-mir-5091, hsa-mir-5094, hsa-mir-5194, hsa-mir-548aw, hsa-mir-548f-3, hsa-mir-548l, hsa-mir-548o-2, hsa-mir-548y, hsa-mir-558,
hsa-mir-5588, hsa-mir-562, hsa-mir-567, hsa-mir-569, hsa-mir-5692b, hsa-mir-5697, hsa-mir-5702, hsa-mir-578, hsa-mir-579, hsa-mir-586, hsa-mir-591, hsa-mir-607, hsa-mir-6070, hsa-mir-609, hsa-mir-6125, hsa-mir-6132, hsa-mir-614, hsa-mir-624, hsa-mir-625, hsa-mir-628, hsa-mir-630, hsa-mir-634, hsa-mir-635, hsa-mir-636, hsa-mir-640,
hsa-mir-641, hsa-mir-643, hsa-mir-644a, hsa-mir-647, hsa-mir-6506, hsa-mir-6511b-2, hsa-mir-6512, hsa-mir-6514, hsa-mir-6516, hsa-mir-6749, hsa-mir-6750, hsa-mir-6752, hsa-mir-6759, hsa-mir-6766, hsa-mir-6779, hsa-mir-6780a, hsa-mir-6812, hsa-mir-6816, hsa-mir-6840, hsa-mir-6844, hsa-mir-6848, hsa-mir-6851, hsa-mir-6859-3, hsa-mir-6862-1, hsa-mir-6862-2,
hsa-mir-6866, hsa-mir-6869, hsa-mir-7106, hsa-mir-7111, hsa-mir-762, hsa-mir-7705, hsa-mir-7847, hsa-mir-7848, hsa-mir-8085, hsa-mir-877, hsa-mir-92a-1, hsa-mir-933, hsa-mir-937, hsa-mir-942
